# Cancer stem cell, Epithelium, Breast Cancer

Organism: Mus musculus
Source: CellMarker 2.0
Tissue: Epithelium
Condition: Breast Cancer

Marker genes (1):
- ALDHA1: experiment (PMID 32989258)

Papers: Her2 promotes early dissemination of breast cancer by suppressing the p38 pathway through Skp2-mediated proteasomal degradation of Tpl2. Oncogene 2020 (PMID 32989258)
